# maintenance of gastrointestinal epithelium

Organism: Xenopus laevis
Source: Gene Ontology annotations
Aspect: biological process
Evidence codes: IEA electronic annotation

Protection of epithelial surfaces of the gastrointestinal tract from proteolytic and caustic digestive agents.

Genes annotated directly (1):
- vsig1.L (V-set and immunoglobulin domain containing 1 L homeolog): acts upstream of or within, IEA

Identifier: GO:0030277
Parent terms: is a epithelial structure maintenance; is a digestive system process
